Disease: Down syndrome
Species: Xenopus laevis
Database: Alliance of Genome Resources disease annotations
Description: A chromosomal duplication syndrome that is characterized by flat-looking facial features and weak muscle tone (hypotonia) in infancy and is caused by trisomy of all or a critical portion of chromosome 21 and is associated with intellectual disability.
Identifier: DOID:14250
Synonyms: 47,XX,+21; 47,XY,+21; complete trisomy 21 syndrome; Down's syndrome; Down's syndrome - trisomy 21; Downs syndrome
Parent terms: is a intellectual disability; is a Trisomy; is a Multiple Abnormalities
Child terms with annotated genes: transient myeloproliferative syndrome (2); myeloid leukemia associated with Down Syndrome (2)
Evidence codes: IEA electronic annotation

Associated genes (47):
- fabp3.L (fatty acid binding protein 3 L homeolog): marker via orthology, IEA based on FABP3 (Hsa)
- snap25.S (synaptosome associated protein 25kDa S homeolog): implicated via orthology, IEA based on SNAP25 (Hsa)
- mthfd1.L (methylenetetrahydrofolate dehydrogenase (NADP+ dependent) 1, methenyltetrahydrofolate cyclohydrolase, formyltetrahydrofolate synthetase L homeolog): marker via orthology, IEA based on MTHFD1 (Hsa) | implicated via orthology, IEA based on MTHFD1 (Hsa)
- mthfr.S (methylenetetrahydrofolate reductase (NAD(P)H) S homeolog): implicated via orthology, IEA based on MTHFR (Hsa)
- tuba1a.S (tubulin alpha 1a S homeolog): marker via orthology, IEA based on TUBA1A (Hsa)
- fabp3.S (fatty acid binding protein 3 S homeolog): marker via orthology, IEA based on FABP3 (Hsa)
- brip1.L (BRCA1 interacting DNA helicase 1 L homeolog): marker via orthology, IEA based on BRIP1 (Hsa)
- tuba1a.L (tubulin alpha 1a L homeolog): marker via orthology, IEA based on TUBA1A (Hsa)
- tuba1cl.3.S (tubulin alpha 1c like, gene 3 S homeolog): marker via orthology, IEA based on TUBA1A (Hsa)
- mmp9.2.S (matrix metallopeptidase 9 gene 2 S homeolog): implicated via orthology, IEA based on MMP9 (Hsa)
- sod1.L (superoxide dismutase 1 L homeolog): implicated via orthology, IEA based on SOD1 (Hsa)
- hspd1.S (heat shock protein family D (Hsp60) member 1 S homeolog): marker via orthology, IEA based on HSPD1 (Hsa)
- snap25.L (synaptosome associated protein 25kDa L homeolog): implicated via orthology, IEA based on SNAP25 (Hsa)
- ctss.S (cathepsin S S homeolog): marker via orthology, IEA based on CTSS (Hsa)
- bnip1.L (BCL2/adenovirus E1B 19kDa interacting protein 1 L homeolog): marker via orthology, IEA based on BNIP1 (Hsa)
- reln.L (reelin L homeolog): marker via orthology, IEA based on RELN (Hsa)
- bnip1.S (BCL2/adenovirus E1B 19kDa interacting protein 1 S homeolog): marker via orthology, IEA based on BNIP1 (Hsa)
- rcan1.S (regulator of calcineurin 1 S homeolog): implicated via orthology, IEA based on RCAN1 (Hsa)
- dyrk1a.L (dual specificity tyrosine-(Y)-phosphorylation regulated kinase 1A L homeolog): implicated via orthology, IEA based on DYRK1A (Hsa)
- mmp9.2.L (matrix metallopeptidase 9 gene 2 L homeolog): implicated via orthology, IEA based on MMP9 (Hsa)
- mmp9.S (matrix metallopeptidase 9 gene 1 S homeolog): implicated via orthology, IEA based on MMP9 (Hsa)
- napb.L (NSF attachment protein beta L homeolog): marker via orthology, IEA based on NAPB (Hsa)
- tuba1cl.3.L (tubulin alpha 1c like, gene 3 L homeolog): marker via orthology, IEA based on TUBA1A (Hsa)
- hnmt.L (histamine N-methyltransferase L homeolog): marker via orthology, IEA based on HNMT (Hsa)
- hnmt.S (histamine N-methyltransferase S homeolog): marker via orthology, IEA based on HNMT (Hsa)
- dbn1.L (drebrin 1 L homeolog): marker via orthology, IEA based on DBN1 (Hsa)
- sod1.S (superoxide dismutase 1 S homeolog): implicated via orthology, IEA based on SOD1 (Hsa)
- dyrk1a.S (dual specificity tyrosine-(Y)-phosphorylation regulated kinase 1A S homeolog): implicated via orthology, IEA based on DYRK1A (Hsa)
- ercc2.L (excision repair cross-complementation group 2 L homeolog): marker via orthology, IEA based on ERCC2 (Hsa)
- hspd1.L (heat shock protein family D (Hsp60) member 1 L homeolog): marker via orthology, IEA based on HSPD1 (Hsa)
- actr1a.S (ARP1 actin related protein 1 homolog A S homeolog): marker via orthology, IEA based on ACTR1A (Hsa)
- pcnt.L (pericentrin L homeolog): marker via orthology, IEA based on PCNT (Hsa)
- mthfr.L (methylenetetrahydrofolate reductase (NAD(P)H) L homeolog): implicated via orthology, IEA based on MTHFR (Hsa)
- napb.S (NSF attachment protein beta S homeolog): marker via orthology, IEA based on NAPB (Hsa)
- ctss.L (cathepsin S L homeolog): marker via orthology, IEA based on CTSS (Hsa)
- srsf4.L (serine/arginine-rich splicing factor 4 L homeolog): marker via orthology, IEA based on SRSF4 (Hsa)
- dbn1.S (drebrin 1 S homeolog): marker via orthology, IEA based on DBN1 (Hsa)
- actr1a.L (ARP1 actin related protein 1 homolog A L homeolog): marker via orthology, IEA based on ACTR1A (Hsa)
- gdi2.S (GDP dissociation inhibitor 2 S homeolog): marker via orthology, IEA based on GDI2 (Hsa)
- arpc4.L (actin related protein 2/3 complex subunit 4 L homeolog): marker via orthology, IEA based on ARPC4 (Hsa)
- gdi2.L (GDP dissociation inhibitor 2 L homeolog): marker via orthology, IEA based on GDI2 (Hsa)
- arpc4.S (actin related protein 2/3 complex subunit 4 S homeolog): marker via orthology, IEA based on ARPC4 (Hsa)
- srsf4.S (serine/arginine-rich splicing factor 4 S homeolog): marker via orthology, IEA based on SRSF4 (Hsa)
- dyrk1a.2.L (dual-specificity tyrosine-(Y)-phosphorylation regulated kinase 1A, gene 2 L homeolog): implicated via orthology, IEA based on DYRK1A (Hsa)
- ercc3.L (excision repair cross-complementation group 3 L homeolog): marker via orthology, IEA based on ERCC3 (Hsa)
- gart.L (phosphoribosylglycinamide formyltransferase, phosphoribosylglycinamide synthetase, phosphoribosylaminoimidazole synthetase L homeolog): marker via orthology, IEA based on GART (Hsa)
- rcan1.L (regulator of calcineurin 1 L homeolog): implicated via orthology, IEA based on RCAN1 (Hsa)

Further genes annotated to more specific terms (2):
- gata1.L (GATA binding protein 1 L homeolog)
- gata1.S (GATA binding protein 1 S homeolog)
